Trifunctional Protein Deficiency
Mus musculus, SMPDB, Enrichment Map gene sets

Identifier: SMP0000545
Note: members projected from human orthologs

Genes (14):
- Acaa2 (acetyl-CoA acyltransferase 2)
- Acadl (acyl-Coenzyme A dehydrogenase, long-chain)
- Acadm (acyl-Coenzyme A dehydrogenase, medium chain)
- Acads (acyl-Coenzyme A dehydrogenase, short chain)
- Acadsb (acyl-Coenzyme A dehydrogenase, short/branched chain)
- Acadvl (acyl-Coenzyme A dehydrogenase, very long chain)
- Acat1 (acetyl-Coenzyme A acetyltransferase 1)
- Acsl1 (acyl-CoA synthetase long-chain family member 1)
- Cpt1a (carnitine palmitoyltransferase 1a, liver)
- Cpt2 (carnitine palmitoyltransferase 2)
- Echs1 (enoyl Coenzyme A hydratase, short chain, 1, mitochondrial)
- Gcdh (glutaryl-Coenzyme A dehydrogenase)
- Hadha (hydroxyacyl-CoA dehydrogenase trifunctional multienzyme complex subunit alpha)
- Hadhb (hydroxyacyl-CoA dehydrogenase trifunctional multienzyme complex subunit beta)
